regulation of mRNA 3'-end processing (GO:0031440)
Mus musculus, miEAA, GO Annotations indirect mature

microRNAs (14):
- mmu-miR-149-5p
- mmu-miR-150-5p
- mmu-miR-15a-5p
- mmu-miR-1a-3p
- mmu-miR-22-3p
- mmu-miR-301b-3p
- mmu-miR-30e-5p
- mmu-miR-338-3p
- mmu-miR-340-5p
- mmu-miR-3473c
- mmu-miR-425-5p
- mmu-miR-5107-5p
- mmu-miR-758-3p
- mmu-miR-883a-5p
